# cytoplasmic translation

Organism: Candidozyma auris
Source: Gene Ontology annotations
Aspect: biological process
Evidence codes: IEA electronic annotation

The chemical reactions and pathways resulting in the formation of a protein in the cytoplasm. This is a ribosome-mediated process in which the information in messenger RNA (mRNA) is used to specify the sequence of amino acids in the protein.

Genes annotated directly (1):
- B9J08_002813: acts upstream of or within, IEA

Further genes annotated to more specific terms (17):
B9J08_000260, B9J08_000351, B9J08_000996, B9J08_001706, B9J08_001841, B9J08_001917, B9J08_002124, B9J08_002399, B9J08_002484, B9J08_003610, B9J08_003629, B9J08_003756, B9J08_004579, B9J08_004767, B9J08_004843, B9J08_004999, B9J08_005456

Identifier: GO:0002181
Parent terms: is a translation
Child terms with annotated genes: cytoplasmic translational elongation (5); cytoplasmic translational initiation (10); cytoplasmic translational termination (2)
